Organism: Homo sapiens
Source: Enrichr library Rare Diseases AutoRIF Gene Lists
Set type: genes associated with a disease
Resource: https://amp.pharm.mssm.edu/geneshot/

Genes (34):
- ABO (ABO, alpha 1-3-N-acetylgalactosaminyltransferase and alpha 1-3-galactosyltransferase)
- ASL (argininosuccinate lyase)
- BAD (BCL2 associated agonist of cell death)
- BAX (BCL2 associated X, apoptosis regulator)
- BIK (BCL2 interacting killer)
- CAST (calpastatin)
- CIC (capicua transcriptional repressor)
- COIL (coilin)
- COL2A1 (collagen type II alpha 1 chain)
- DRD1 (dopamine receptor D1)
- FAU (FAU ubiquitin like and ribosomal protein S30 fusion)
- G6PD (glucose-6-phosphate dehydrogenase)
- IGF1 (insulin like growth factor 1)
- IGF2BP2 (insulin like growth factor 2 mRNA binding protein 2)
- KARS1 (lysyl-tRNA synthetase 1)
- LARS1 (leucyl-tRNA synthetase 1)
- LAT (linker for activation of T cells)
- LPL (lipoprotein lipase)
- MAL (mal, T cell differentiation protein (MAL blood group))
- MC2R (melanocortin 2 receptor)
- MIP (major intrinsic protein of lens fiber)
- MPL (MPL proto-oncogene, thrombopoietin receptor)
- MTR (5-methyltetrahydrofolate-homocysteine methyltransferase)
- PALM (paralemmin)
- PCDH9 (protocadherin 9)
- RFK (riboflavin kinase)
- SHOX (SHOX homeobox)
- SMAD2 (SMAD family member 2)
- SOX9 (SRY-box transcription factor 9)
- SP2 (Sp2 transcription factor)
- STAR (steroidogenic acute regulatory protein)
- TG (thyroglobulin)
- TPO (thyroid peroxidase)
- VDR (vitamin D receptor)

Gene list: Hip luxation
